# autosomal recessive Emery-Dreifuss muscular dystrophy 3

Organism: Homo sapiens
Source: Rat Genome Database disease ontology annotations
Evidence codes: IAGP association of genotype and phenotype

An Emery-Dreifuss muscular dystrophy that has material basis in an autosomal recessive mutation of the LMNA gene on chromosome 1q22.

Genes annotated directly (1):
- LMNA (lamin A/C): IAGP from OMIM; IAGP from ClinVar PMID:10080180; IAGP from ClinVar PMID:10580070; 23 more

Identifier: DOID:0070248
Synonyms: atypical Emery-Dreifuss muscular dystrophy, autosomal recessive; EDMD3
Parent terms: is a autosomal recessive disease; is a Autosomal Emery-Dreifuss Muscular Dystrophy
